# GUGCCAC

Organism: Homo sapiens
Source: miEAA, miRBase Seed family mature

microRNAs (1):
- hsa-miR-1227-3p
